microRNA set: Serotonergic synapse
Species: Homo sapiens
Database: miEAA, KEGG mature

microRNAs (1205):
hsa-miR-6792-3p, hsa-miR-124-5p, hsa-miR-6846-3p, hsa-miR-3650, hsa-miR-6513-5p, hsa-miR-362-3p, hsa-miR-490-3p, hsa-miR-548a-3p, hsa-miR-4288, hsa-miR-196a-5p, hsa-miR-4270, hsa-miR-876-5p, hsa-miR-2115-3p, hsa-miR-622, hsa-miR-7109-3p, hsa-miR-16-5p, hsa-miR-6799-3p, hsa-miR-6128, hsa-miR-377-5p, hsa-miR-214-5p, hsa-miR-4689, hsa-miR-185-5p, hsa-miR-6878-5p, hsa-miR-3934-5p, hsa-miR-2681-5p,
hsa-miR-18a-3p, hsa-miR-5693, hsa-miR-1205, hsa-miR-139-5p, hsa-miR-4639-3p, hsa-miR-4749-5p, hsa-miR-494-3p, hsa-miR-6799-5p, hsa-miR-877-3p, hsa-miR-1270, hsa-miR-629-3p, hsa-miR-93-5p, hsa-miR-7113-3p, hsa-miR-6875-3p, hsa-miR-6807-5p, hsa-miR-205-5p, hsa-miR-548h-5p, hsa-miR-548au-5p, hsa-miR-636, hsa-miR-544b, hsa-miR-6776-5p, hsa-miR-6124, hsa-miR-548ar-3p, hsa-miR-4691-3p, hsa-miR-26a-2-3p,
hsa-miR-329-3p, hsa-miR-6745, hsa-miR-548i, hsa-miR-2276-3p, hsa-miR-4738-3p, hsa-miR-548w, hsa-miR-7106-3p, hsa-miR-548ay-5p, hsa-miR-3689a-3p, hsa-miR-1227-3p, hsa-miR-17-5p, hsa-miR-346, hsa-miR-5001-5p, hsa-miR-523-5p, hsa-miR-1193, hsa-miR-212-5p, hsa-miR-5702, hsa-miR-3916, hsa-miR-217-5p, hsa-miR-4756-3p, hsa-miR-519c-5p, hsa-miR-4762-5p, hsa-miR-5000-5p, hsa-miR-3616-3p, hsa-miR-4279,
hsa-miR-106b-5p, hsa-miR-6125, hsa-miR-182-3p, hsa-miR-302b-3p, hsa-miR-3152-3p, hsa-miR-4659b-3p, hsa-miR-4490, hsa-miR-548v, hsa-miR-1231, hsa-miR-3927-5p, hsa-miR-3529-3p, hsa-miR-3180-3p, hsa-miR-454-5p, hsa-miR-1225-3p, hsa-miR-422a, hsa-miR-148b-3p, hsa-miR-1277-5p, hsa-miR-562, hsa-miR-676-5p, hsa-miR-8080, hsa-miR-3680-3p, hsa-miR-5696, hsa-miR-3934-3p, hsa-miR-6734-3p, hsa-miR-4290,
hsa-miR-302d-3p, hsa-miR-22-5p, hsa-miR-651-5p, hsa-miR-223-5p, hsa-miR-4251, hsa-miR-4734, hsa-miR-502-3p, hsa-miR-421, hsa-miR-499a-3p, hsa-miR-6756-5p, hsa-miR-30e-5p, hsa-miR-3116, hsa-miR-100-5p, hsa-miR-520d-5p, hsa-miR-3914, hsa-miR-130b-3p, hsa-miR-7973, hsa-miR-548aj-3p, hsa-miR-6846-5p, hsa-miR-7-1-3p, hsa-miR-4782-5p, hsa-miR-3149, hsa-miR-4738-5p, hsa-miR-4533, hsa-miR-4646-5p,
hsa-miR-493-5p, hsa-miR-4687-3p, hsa-miR-4772-5p, hsa-miR-567, hsa-miR-7156-3p, hsa-miR-519b-3p, hsa-miR-548k, hsa-miR-30d-3p, hsa-miR-6747-3p, hsa-miR-3065-3p, hsa-miR-873-3p, hsa-miR-5186, hsa-miR-4324, hsa-miR-6777-5p, hsa-miR-328-3p, hsa-miR-188-3p, hsa-miR-92a-3p, hsa-miR-3118, hsa-miR-6876-3p, hsa-miR-548x-5p, hsa-miR-1247-3p, hsa-miR-1290, hsa-miR-548ah-3p, hsa-miR-183-3p, hsa-miR-4447,
hsa-miR-6720-5p, hsa-miR-6808-3p, hsa-miR-874-5p, hsa-miR-6789-5p, hsa-miR-4731-5p, hsa-miR-6756-3p, hsa-miR-211-5p, hsa-miR-2682-3p, hsa-miR-4252, hsa-miR-671-5p, hsa-miR-6749-3p, hsa-miR-6832-3p, hsa-miR-126-3p, hsa-miR-3186-3p, hsa-miR-5690, hsa-miR-186-5p, hsa-miR-548aq-3p, hsa-miR-582-5p, hsa-miR-6816-3p, hsa-miR-7106-5p, hsa-miR-324-5p, hsa-miR-515-5p, hsa-miR-8074, hsa-miR-1260b, hsa-miR-574-5p,
hsa-miR-6853-5p, hsa-miR-497-5p, hsa-miR-891a-5p, hsa-miR-216a-3p, hsa-miR-4639-5p, hsa-miR-7977, hsa-miR-149-3p, hsa-miR-548ap-5p, hsa-miR-501-5p, hsa-miR-4721, hsa-miR-3913-5p, hsa-miR-188-5p, hsa-miR-4719, hsa-miR-3691-3p, hsa-miR-4755-5p, hsa-miR-548bb-3p, hsa-miR-3606-3p, hsa-miR-433-3p, hsa-miR-7111-3p, hsa-miR-6733-5p, hsa-miR-3688-3p, hsa-miR-298, hsa-miR-378b, hsa-miR-3960, hsa-miR-221-3p,
hsa-miR-4707-3p, hsa-miR-4295, hsa-miR-4660, hsa-miR-8076, hsa-miR-4500, hsa-miR-3908, hsa-miR-4713-5p, hsa-miR-605-5p, hsa-miR-548f-5p, hsa-miR-938, hsa-miR-548aj-5p, hsa-miR-520g-3p, hsa-miR-6742-3p, hsa-miR-522-5p, hsa-miR-619-5p, hsa-miR-548ad-3p, hsa-miR-181b-3p, hsa-miR-6077, hsa-miR-518d-5p, hsa-miR-766-5p, hsa-miR-1249-5p, hsa-miR-3167, hsa-miR-378f, hsa-miR-5589-3p, hsa-miR-1301-3p,
hsa-miR-3912-5p, hsa-miR-125b-5p, hsa-miR-6828-3p, hsa-miR-6877-3p, hsa-miR-4271, hsa-miR-766-3p, hsa-miR-3665, hsa-miR-6820-3p, hsa-miR-4433a-3p, hsa-miR-378i, hsa-miR-8081, hsa-miR-568, hsa-miR-320d, hsa-miR-224-3p, hsa-miR-4443, hsa-miR-3163, hsa-miR-5739, hsa-miR-548ae-3p, hsa-miR-4328, hsa-miR-3928-3p, hsa-miR-429, hsa-miR-3614-5p, hsa-miR-92b-5p, hsa-miR-6090, hsa-miR-520d-3p,
hsa-miR-3130-3p, hsa-miR-3156-3p, hsa-miR-3143, hsa-miR-3622a-3p, hsa-miR-5580-3p, hsa-miR-4762-3p, hsa-miR-3978, hsa-miR-152-5p, hsa-miR-589-5p, hsa-miR-4524a-3p, hsa-miR-607, hsa-miR-6506-5p, hsa-miR-4420, hsa-miR-5579-3p, hsa-miR-15b-3p, hsa-miR-7160-5p, hsa-miR-548aq-5p, hsa-miR-143-3p, hsa-miR-6743-5p, hsa-miR-4268, hsa-miR-5197-5p, hsa-miR-4786-5p, hsa-miR-4325, hsa-miR-922, hsa-miR-8485,
hsa-miR-520f-3p, hsa-miR-6785-5p, hsa-miR-365a-3p, hsa-miR-6885-3p, hsa-miR-7-5p, hsa-miR-548am-5p, hsa-miR-585-3p, hsa-miR-30d-5p, hsa-miR-6866-5p, hsa-miR-6823-5p, hsa-miR-490-5p, hsa-miR-3120-3p, hsa-miR-665, hsa-miR-219b-5p, hsa-miR-6503-3p, hsa-miR-4753-5p, hsa-miR-370-3p, hsa-miR-6758-5p, hsa-miR-432-5p, hsa-miR-4256, hsa-miR-6881-3p, hsa-miR-4790-3p, hsa-miR-3605-5p, hsa-miR-1293, hsa-miR-548am-3p,
hsa-miR-2355-5p, hsa-miR-3907, hsa-miR-4477b, hsa-miR-5591-5p, hsa-miR-133a-3p, hsa-miR-3678-3p, hsa-miR-548ak, hsa-miR-1255a, hsa-miR-4696, hsa-miR-6766-5p, hsa-miR-6770-3p, hsa-miR-19b-3p, hsa-miR-6808-5p, hsa-miR-6074, hsa-miR-656-3p, hsa-miR-767-3p, hsa-miR-488-5p, hsa-miR-548ah-5p, hsa-miR-29c-3p, hsa-miR-122-3p, hsa-miR-449a, hsa-miR-1248, hsa-miR-31-3p, hsa-miR-6784-3p, hsa-miR-2110,
hsa-miR-4763-3p, hsa-miR-4511, hsa-miR-1913, hsa-miR-6741-3p, hsa-miR-6791-3p, hsa-miR-554, hsa-miR-218-1-3p, hsa-miR-6749-5p, hsa-miR-375-3p, hsa-miR-4786-3p, hsa-miR-4741, hsa-miR-302b-5p, hsa-miR-371b-3p, hsa-miR-7158-3p, hsa-miR-130b-5p, hsa-miR-550a-3p, hsa-miR-4755-3p, hsa-miR-5087, hsa-miR-1264, hsa-miR-4795-5p, hsa-miR-6813-5p, hsa-miR-542-3p, hsa-miR-6515-5p, hsa-miR-424-3p, hsa-miR-4756-5p,
hsa-miR-1292-3p, hsa-miR-152-3p, hsa-miR-758-5p, hsa-miR-1245b-5p, hsa-miR-6859-5p, hsa-miR-620, hsa-miR-1199-3p, hsa-miR-376b-3p, hsa-miR-1-3p, hsa-let-7b-5p, hsa-miR-520a-3p, hsa-miR-6511a-5p, hsa-miR-888-3p, hsa-miR-5582-3p, hsa-miR-192-3p, hsa-miR-6085, hsa-miR-210-3p, hsa-miR-6848-5p, hsa-miR-425-5p, hsa-miR-4735-3p, hsa-miR-1260a, hsa-let-7f-5p, hsa-miR-3177-5p, hsa-miR-7974, hsa-miR-3157-3p,
hsa-miR-6771-5p, hsa-miR-4649-3p, hsa-miR-513b-5p, hsa-miR-147a, hsa-miR-1273h-5p, hsa-miR-6836-3p, hsa-miR-623, hsa-miR-4711-5p, hsa-miR-6780a-3p, hsa-miR-580-5p, hsa-miR-4520-2-3p, hsa-miR-3134, hsa-miR-6864-3p, hsa-miR-5010-3p, hsa-miR-377-3p, hsa-miR-597-3p, hsa-miR-2355-3p, hsa-miR-584-5p, hsa-miR-1252-5p, hsa-miR-21-5p, hsa-miR-1909-3p, hsa-miR-3147, hsa-miR-6514-3p, hsa-miR-498-5p, hsa-miR-4658,
hsa-miR-1184, hsa-miR-4253, hsa-miR-1827, hsa-miR-302d-5p, hsa-miR-1199-5p, hsa-miR-3922-5p, hsa-miR-4284, hsa-miR-24-3p, hsa-miR-4534, hsa-miR-3936, hsa-miR-4780, hsa-miR-518e-5p, hsa-miR-3612, hsa-miR-7702, hsa-miR-9-3p, hsa-miR-7150, hsa-miR-548z, hsa-miR-4482-3p, hsa-miR-142-3p, hsa-miR-4286, hsa-miR-548bb-5p, hsa-miR-218-2-3p, hsa-miR-613, hsa-miR-136-5p, hsa-miR-6858-5p,
hsa-miR-153-5p, hsa-miR-138-5p, hsa-miR-4314, hsa-miR-200c-3p, hsa-miR-4441, hsa-miR-3183, hsa-miR-548g-5p, hsa-miR-3132, hsa-miR-505-3p, hsa-miR-22-3p, hsa-miR-514b-5p, hsa-miR-4540, hsa-miR-2116-3p, hsa-miR-1228-3p, hsa-miR-6883-5p, hsa-miR-6089, hsa-miR-1229-5p, hsa-miR-2467-3p, hsa-miR-142-5p, hsa-miR-520g-5p, hsa-miR-6880-5p, hsa-miR-183-5p, hsa-miR-548as-5p, hsa-miR-645, hsa-miR-6088,
hsa-miR-520a-5p, hsa-miR-525-5p, hsa-miR-4635, hsa-miR-10b-5p, hsa-miR-1200, hsa-miR-4485-5p, hsa-miR-7110-3p, hsa-miR-3660, hsa-miR-6862-5p, hsa-miR-7154-3p, hsa-miR-181d-5p, hsa-miR-320b, hsa-miR-4300, hsa-miR-378a-5p, hsa-miR-4287, hsa-miR-487b-3p, hsa-miR-371a-3p, hsa-miR-6073, hsa-miR-486-3p, hsa-miR-146b-3p, hsa-miR-4455, hsa-miR-887-5p, hsa-miR-548l, hsa-miR-25-3p, hsa-miR-589-3p,
hsa-miR-16-1-3p, hsa-miR-4261, hsa-miR-1273h-3p, hsa-miR-4472, hsa-miR-3689b-3p, hsa-miR-107, hsa-miR-3127-3p, hsa-miR-642b-5p, hsa-miR-342-3p, hsa-miR-191-5p, hsa-miR-30a-3p, hsa-miR-4778-3p, hsa-miR-3148, hsa-miR-3652, hsa-miR-632, hsa-miR-3662, hsa-miR-3165, hsa-miR-154-3p, hsa-miR-371b-5p, hsa-miR-204-3p, hsa-miR-3929, hsa-miR-654-5p, hsa-miR-4254, hsa-miR-6893-5p, hsa-miR-1224-5p,
hsa-miR-6818-5p, hsa-miR-6763-5p, hsa-miR-4446-5p, hsa-miR-6811-3p, hsa-miR-4742-3p, hsa-miR-500a-5p, hsa-miR-20a-5p, hsa-miR-296-5p, hsa-miR-5698, hsa-miR-513a-5p, hsa-miR-1252-3p, hsa-miR-450b-5p, hsa-miR-34b-3p, hsa-miR-4686, hsa-miR-372-3p, hsa-miR-141-5p, hsa-miR-4638-5p, hsa-miR-1226-3p, hsa-miR-208a-3p, hsa-miR-4498, hsa-miR-196b-5p, hsa-miR-324-3p, hsa-miR-6086, hsa-miR-6849-3p, hsa-miR-6867-5p,
hsa-miR-6886-3p, hsa-miR-382-5p, hsa-miR-576-3p, hsa-miR-3924, hsa-miR-125a-3p, hsa-miR-6791-5p, hsa-miR-3616-5p, hsa-miR-4725-5p, hsa-miR-1207-5p, hsa-miR-409-5p, hsa-miR-4708-5p, hsa-miR-888-5p, hsa-miR-184, hsa-miR-150-5p, hsa-miR-2114-5p, hsa-miR-769-5p, hsa-miR-548n, hsa-miR-1261, hsa-miR-526b-3p, hsa-miR-545-5p, hsa-miR-6888-5p, hsa-miR-432-3p, hsa-miR-23a-3p, hsa-miR-7107-5p, hsa-miR-520c-3p,
hsa-miR-551b-5p, hsa-miR-6780a-5p, hsa-miR-548s, hsa-miR-301b-3p, hsa-miR-522-3p, hsa-miR-6840-3p, hsa-miR-6727-3p, hsa-miR-8082, hsa-miR-181a-5p, hsa-miR-361-3p, hsa-miR-5692a, hsa-miR-6507-5p, hsa-miR-212-3p, hsa-miR-6516-5p, hsa-miR-940, hsa-miR-1233-3p, hsa-miR-6833-5p, hsa-miR-92b-3p, hsa-miR-548b-3p, hsa-miR-300, hsa-miR-302a-5p, hsa-miR-5787, hsa-miR-4297, hsa-miR-4723-3p, hsa-let-7c-5p,
hsa-miR-626, hsa-miR-30b-3p, hsa-miR-6076, hsa-miR-6773-3p, hsa-miR-3927-3p, hsa-miR-450a-1-3p, hsa-miR-4703-3p, hsa-miR-4504, hsa-miR-367-3p, hsa-miR-182-5p, hsa-miR-3658, hsa-miR-624-5p, hsa-miR-548o-5p, hsa-miR-548d-5p, hsa-miR-1321, hsa-miR-4695-3p, hsa-miR-651-3p, hsa-miR-548d-3p, hsa-miR-5581-5p, hsa-miR-3926, hsa-miR-548e-3p, hsa-miR-34a-5p, hsa-miR-6831-5p, hsa-miR-3938, hsa-miR-892a,
hsa-miR-548az-3p, hsa-miR-4537, hsa-miR-1268b, hsa-miR-628-5p, hsa-miR-4695-5p, hsa-miR-6819-3p, hsa-miR-376a-3p, hsa-miR-676-3p, hsa-miR-5089-5p, hsa-miR-7151-3p, hsa-miR-660-3p, hsa-miR-5003-5p, hsa-miR-548y, hsa-miR-6716-5p, hsa-miR-520e-3p, hsa-miR-6857-5p, hsa-miR-1244, hsa-miR-4729, hsa-miR-548f-3p, hsa-miR-4675, hsa-miR-1237-5p, hsa-miR-4529-3p, hsa-miR-1268a, hsa-miR-6789-3p, hsa-miR-1307-3p,
hsa-miR-1224-3p, hsa-miR-3689d, hsa-miR-4530, hsa-miR-4692, hsa-miR-4432, hsa-miR-3065-5p, hsa-miR-208a-5p, hsa-miR-874-3p, hsa-miR-4448, hsa-miR-345-5p, hsa-miR-4495, hsa-let-7g-3p, hsa-miR-29a-3p, hsa-miR-129-5p, hsa-miR-6719-3p, hsa-miR-4492, hsa-miR-145-5p, hsa-miR-653-5p, hsa-miR-552-3p, hsa-miR-450a-2-3p, hsa-miR-216a-5p, hsa-miR-18a-5p, hsa-miR-144-3p, hsa-miR-4418, hsa-miR-181b-2-3p,
hsa-miR-197-5p, hsa-miR-5706, hsa-miR-1255b-5p, hsa-miR-378a-3p, hsa-miR-4269, hsa-miR-190a-3p, hsa-miR-4753-3p, hsa-miR-6856-5p, hsa-miR-5002-5p, hsa-miR-513c-5p, hsa-miR-6772-3p, hsa-miR-4668-5p, hsa-miR-15b-5p, hsa-miR-520c-5p, hsa-miR-3121-3p, hsa-miR-132-3p, hsa-miR-130a-5p, hsa-miR-892b, hsa-miR-3622b-3p, hsa-miR-3138, hsa-miR-510-5p, hsa-miR-6866-3p, hsa-miR-335-3p, hsa-miR-302c-3p, hsa-miR-5683,
hsa-miR-885-5p, hsa-miR-5586-3p, hsa-miR-6847-3p, hsa-miR-765, hsa-miR-26b-5p, hsa-miR-6787-5p, hsa-miR-4662b, hsa-miR-6504-3p, hsa-miR-519d-5p, hsa-miR-4469, hsa-miR-644a, hsa-miR-4666b, hsa-miR-301a-3p, hsa-miR-125a-5p, hsa-miR-3150b-3p, hsa-miR-187-3p, hsa-miR-4282, hsa-miR-484, hsa-miR-5003-3p, hsa-miR-381-3p, hsa-miR-192-5p, hsa-miR-1296-3p, hsa-miR-4458, hsa-miR-28-5p, hsa-miR-6736-3p,
hsa-miR-5590-3p, hsa-miR-186-3p, hsa-miR-452-5p, hsa-miR-615-3p, hsa-miR-4697-5p, hsa-miR-33a-3p, hsa-miR-6873-5p, hsa-miR-4632-3p, hsa-miR-6890-3p, hsa-miR-4784, hsa-miR-4796-3p, hsa-miR-378h, hsa-let-7a-5p, hsa-miR-146b-5p, hsa-miR-3620-3p, hsa-miR-130a-3p, hsa-miR-199a-3p, hsa-miR-6772-5p, hsa-miR-6782-3p, hsa-miR-1182, hsa-miR-8054, hsa-miR-199b-3p, hsa-miR-6512-3p, hsa-miR-6502-3p, hsa-miR-520f-5p,
hsa-miR-5011-3p, hsa-miR-6760-3p, hsa-miR-548c-3p, hsa-miR-3973, hsa-miR-203a-5p, hsa-miR-944, hsa-miR-548ab, hsa-miR-6859-3p, hsa-miR-3664-3p, hsa-miR-5193, hsa-miR-330-5p, hsa-miR-23c, hsa-miR-8088, hsa-miR-3196, hsa-miR-5195-3p, hsa-miR-4524b-3p, hsa-miR-3622a-5p, hsa-miR-4488, hsa-miR-3682-5p, hsa-miR-6809-3p, hsa-miR-4486, hsa-miR-3135b, hsa-miR-6814-5p, hsa-miR-6778-3p, hsa-miR-454-3p,
hsa-miR-6838-3p, hsa-miR-6726-5p, hsa-miR-6883-3p, hsa-miR-548u, hsa-miR-93-3p, hsa-miR-1304-5p, hsa-miR-892c-5p, hsa-miR-3622b-5p, hsa-miR-3609, hsa-miR-625-5p, hsa-miR-206, hsa-miR-4474-3p, hsa-miR-340-5p, hsa-miR-548ae-5p, hsa-miR-6783-5p, hsa-miR-331-3p, hsa-miR-493-3p, hsa-miR-3672, hsa-miR-25-5p, hsa-miR-134-5p, hsa-miR-668-3p, hsa-miR-448, hsa-miR-423-3p, hsa-miR-6790-5p, hsa-miR-3651,
hsa-miR-548j-3p, hsa-miR-4487, hsa-miR-6884-5p, hsa-miR-378e, hsa-miR-4770, hsa-miR-384, hsa-miR-23b-3p, hsa-miR-1208, hsa-miR-5585-3p, hsa-miR-30e-3p, hsa-miR-501-3p, hsa-miR-4642, hsa-miR-297, hsa-miR-3126-5p, hsa-miR-762, hsa-miR-939-5p, hsa-miR-7850-5p, hsa-miR-373-3p, hsa-miR-4483, hsa-miR-4489, hsa-miR-6752-3p, hsa-miR-891a-3p, hsa-miR-4683, hsa-miR-519b-5p, hsa-miR-543,
hsa-miR-320c, hsa-miR-122-5p, hsa-miR-148a-5p, hsa-miR-148a-3p, hsa-miR-10b-3p, hsa-miR-6499-3p, hsa-miR-6516-3p, hsa-miR-30b-5p, hsa-miR-4672, hsa-miR-6788-5p, hsa-miR-5011-5p, hsa-miR-4698, hsa-miR-139-3p, hsa-miR-2277-3p, hsa-miR-3173-5p, hsa-miR-6817-3p, hsa-miR-513c-3p, hsa-miR-513a-3p, hsa-miR-4257, hsa-miR-6780b-3p, hsa-miR-873-5p, hsa-miR-146a-5p, hsa-miR-7161-5p, hsa-miR-4319, hsa-miR-2278,
hsa-miR-101-3p, hsa-miR-943, hsa-miR-1303, hsa-miR-451a, hsa-miR-497-3p, hsa-miR-3941, hsa-miR-431-5p, hsa-miR-27b-3p, hsa-miR-6821-5p, hsa-miR-424-5p, hsa-miR-4999-5p, hsa-miR-663a, hsa-miR-19a-3p, hsa-miR-885-3p, hsa-miR-15a-5p, hsa-miR-3180, hsa-miR-6867-3p, hsa-miR-3675-3p, hsa-miR-6887-3p, hsa-miR-4518, hsa-miR-34b-5p, hsa-miR-4722-3p, hsa-miR-3140-5p, hsa-miR-218-5p, hsa-miR-2682-5p,
hsa-miR-548j-5p, hsa-miR-5088-3p, hsa-miR-4722-5p, hsa-miR-5006-3p, hsa-miR-4699-3p, hsa-miR-6780b-5p, hsa-miR-875-3p, hsa-miR-642b-3p, hsa-miR-6802-3p, hsa-miR-519a-3p, hsa-miR-650, hsa-let-7b-3p, hsa-miR-99b-5p, hsa-miR-338-3p, hsa-miR-374a-5p, hsa-miR-2276-5p, hsa-miR-3659, hsa-miR-4426, hsa-miR-3123, hsa-miR-5587-3p, hsa-let-7e-5p, hsa-miR-4303, hsa-miR-3129-5p, hsa-miR-3919, hsa-miR-197-3p,
hsa-let-7a-2-3p, hsa-miR-4775, hsa-miR-3646, hsa-miR-6751-3p, hsa-miR-4706, hsa-miR-455-3p, hsa-miR-4668-3p, hsa-miR-3925-5p, hsa-miR-509-5p, hsa-miR-3157-5p, hsa-miR-219b-3p, hsa-miR-557, hsa-miR-193a-3p, hsa-miR-32-5p, hsa-miR-1246, hsa-miR-603, hsa-miR-98-3p, hsa-miR-320a-3p, hsa-miR-6873-3p, hsa-miR-487a-3p, hsa-miR-593-5p, hsa-miR-6842-3p, hsa-miR-548av-3p, hsa-miR-4478, hsa-miR-92a-2-5p,
hsa-miR-6786-5p, hsa-miR-548ac, hsa-miR-4291, hsa-miR-524-5p, hsa-miR-4280, hsa-miR-3122, hsa-miR-3140-3p, hsa-miR-659-3p, hsa-miR-6793-3p, hsa-miR-4283, hsa-miR-361-5p, hsa-miR-877-5p, hsa-miR-767-5p, hsa-miR-744-5p, hsa-miR-512-5p, hsa-miR-1304-3p, hsa-miR-4659a-3p, hsa-miR-6845-3p, hsa-miR-4678, hsa-miR-3667-3p, hsa-miR-151a-3p, hsa-miR-30c-2-3p, hsa-let-7g-5p, hsa-miR-5695, hsa-miR-5093,
hsa-miR-378c, hsa-miR-4423-3p, hsa-miR-1914-5p, hsa-miR-6781-3p, hsa-miR-181b-5p, hsa-miR-3153, hsa-miR-519e-5p, hsa-miR-4274, hsa-miR-4425, hsa-miR-889-3p, hsa-miR-26a-5p, hsa-miR-155-5p, hsa-miR-4761-3p, hsa-miR-302a-3p, hsa-miR-4709-3p, hsa-miR-6731-3p, hsa-miR-335-5p, hsa-miR-185-3p, hsa-miR-6870-3p, hsa-miR-507, hsa-miR-3120-5p, hsa-miR-3613-3p, hsa-miR-518f-5p, hsa-miR-4772-3p, hsa-miR-512-3p,
hsa-miR-363-3p, hsa-miR-1178-3p, hsa-miR-647, hsa-miR-449c-5p, hsa-miR-451b, hsa-let-7d-5p, hsa-miR-1237-3p, hsa-miR-7160-3p, hsa-miR-6722-3p, hsa-miR-4685-3p, hsa-miR-548b-5p, hsa-miR-2392, hsa-miR-548aw, hsa-miR-100-3p, hsa-miR-6797-3p, hsa-miR-718, hsa-miR-7159-3p, hsa-miR-520h, hsa-miR-3175, hsa-miR-516b-5p, hsa-miR-466, hsa-miR-124-3p, hsa-miR-98-5p, hsa-miR-302e, hsa-miR-627-3p,
hsa-miR-4793-5p, hsa-miR-4799-5p, hsa-miR-890, hsa-miR-4519, hsa-miR-548ad-5p, hsa-miR-382-3p, hsa-miR-653-3p, hsa-miR-27a-3p, hsa-miR-4643, hsa-miR-143-5p, hsa-miR-411-5p, hsa-miR-202-3p, hsa-miR-3614-3p, hsa-miR-30a-5p, hsa-miR-3671, hsa-miR-195-5p, hsa-miR-363-5p, hsa-miR-222-5p, hsa-miR-103a-3p, hsa-miR-1343-5p, hsa-miR-1468-3p, hsa-miR-548x-3p, hsa-miR-6894-5p, hsa-miR-3064-3p, hsa-miR-96-5p,
hsa-miR-200b-3p, hsa-miR-4446-3p, hsa-miR-1908-3p, hsa-miR-9-5p, hsa-miR-4452, hsa-miR-1250-3p, hsa-miR-33a-5p, hsa-miR-491-5p, hsa-miR-579-3p, hsa-miR-532-3p, hsa-miR-548av-5p, hsa-miR-3190-3p, hsa-miR-942-5p, hsa-miR-633, hsa-miR-4292, hsa-miR-30c-5p, hsa-miR-1276, hsa-miR-18b-5p, hsa-miR-7847-3p, hsa-miR-559, hsa-miR-208b-5p, hsa-miR-6862-3p, hsa-miR-423-5p, hsa-miR-378d, hsa-miR-526a-5p,
hsa-miR-1910-3p, hsa-miR-6739-5p, hsa-miR-4774-5p, hsa-miR-548a-5p, hsa-miR-7703, hsa-miR-7157-5p, hsa-miR-509-3-5p, hsa-miR-137-3p, hsa-miR-204-5p, hsa-miR-302f, hsa-miR-34c-5p, hsa-miR-6816-5p, hsa-miR-6715b-5p, hsa-miR-548ar-5p, hsa-miR-499b-3p, hsa-miR-4647, hsa-miR-4725-3p, hsa-miR-3666, hsa-miR-4430, hsa-miR-4724-5p, hsa-miR-4803, hsa-miR-128-3p, hsa-miR-3158-5p, hsa-miR-181c-5p, hsa-miR-4307,
hsa-miR-552-5p, hsa-miR-26a-1-3p, hsa-miR-6777-3p, hsa-miR-135a-5p, hsa-miR-193b-3p, hsa-miR-583, hsa-miR-3150a-3p, hsa-miR-215-5p, hsa-miR-4718, hsa-miR-664b-3p, hsa-miR-1266-5p, hsa-miR-6855-3p, hsa-miR-4468, hsa-miR-3142, hsa-miR-1238-3p, hsa-let-7i-5p, hsa-miR-4329, hsa-miR-302c-5p, hsa-miR-937-5p, hsa-miR-1234-3p, hsa-miR-6798-5p, hsa-miR-3192-5p, hsa-miR-214-3p, hsa-miR-412-3p, hsa-miR-580-3p,
hsa-miR-1251-3p, hsa-miR-6779-5p, hsa-miR-6769b-3p, hsa-miR-4480, hsa-miR-558, hsa-miR-548c-5p, hsa-miR-6825-5p, hsa-miR-511-3p, hsa-miR-5584-5p, hsa-miR-6761-5p, hsa-miR-6893-3p, hsa-miR-3910, hsa-miR-5196-3p, hsa-miR-4758-5p, hsa-miR-4768-3p, hsa-miR-6844, hsa-miR-4311, hsa-miR-483-5p, hsa-miR-222-3p, hsa-miR-1908-5p, hsa-miR-504-3p, hsa-miR-18b-3p, hsa-miR-6810-5p, hsa-miR-379-3p, hsa-miR-1470,
hsa-miR-520b-3p, hsa-miR-6797-5p, hsa-miR-3689c, hsa-miR-3180-5p, hsa-miR-6829-3p, hsa-miR-573, hsa-miR-6869-5p, hsa-miR-4717-5p, hsa-miR-5589-5p, hsa-miR-17-3p, hsa-miR-5001-3p, hsa-miR-2113, hsa-miR-3937, hsa-miR-642a-5p, hsa-miR-4688, hsa-miR-3692-3p, hsa-miR-216b-5p, hsa-miR-6804-5p, hsa-miR-3160-5p, hsa-miR-6828-5p, hsa-miR-6754-5p, hsa-miR-670-3p, hsa-miR-3125, hsa-miR-6868-3p, hsa-miR-541-3p,
hsa-miR-7153-5p, hsa-miR-935, hsa-miR-1271-5p, hsa-miR-6875-5p, hsa-miR-203a-3p, hsa-miR-6134, hsa-miR-374a-3p, hsa-miR-5588-3p, hsa-miR-30c-1-3p, hsa-miR-6889-5p, hsa-miR-4310, hsa-miR-544a, hsa-miR-6746-5p, hsa-miR-4691-5p, hsa-miR-3690, hsa-miR-642a-3p, hsa-miR-548h-3p, hsa-miR-4526, hsa-miR-5004-3p, hsa-miR-6778-5p, hsa-miR-4740-5p, hsa-miR-6501-3p, hsa-miR-7114-5p, hsa-miR-7976, hsa-miR-1238-5p,
hsa-miR-4739, hsa-miR-8072, hsa-miR-6755-5p, hsa-miR-3164, hsa-miR-3681-3p, hsa-miR-208b-3p, hsa-miR-3679-3p, hsa-miR-425-3p, hsa-miR-590-3p, hsa-miR-3915, hsa-miR-326, hsa-miR-224-5p, hsa-miR-4728-5p, hsa-miR-1287-5p, hsa-miR-20b-5p, hsa-miR-519d-3p, hsa-miR-514a-5p, hsa-miR-4467, hsa-miR-920, hsa-miR-106a-5p, hsa-miR-10a-5p, hsa-miR-6786-3p, hsa-miR-4513, hsa-miR-4301, hsa-miR-154-5p,
hsa-miR-5190, hsa-miR-1976, hsa-miR-6507-3p, hsa-let-7c-3p, hsa-miR-4714-3p, hsa-miR-6851-5p, hsa-miR-8068, hsa-miR-4667-3p, hsa-miR-8063, hsa-miR-4484, hsa-miR-4514, hsa-miR-3911, hsa-miR-4776-3p, hsa-miR-519c-3p, hsa-miR-3606-5p, hsa-miR-4663, hsa-miR-1288-5p, hsa-miR-383-5p, hsa-miR-6838-5p, hsa-miR-4438, hsa-miR-199a-5p, hsa-miR-1537-5p, hsa-miR-4505, hsa-miR-519a-5p, hsa-miR-449b-3p,
hsa-miR-4520-3p, hsa-miR-1299, hsa-miR-3169, hsa-miR-485-5p, hsa-miR-4539
